Disease: Leber congenital amaurosis 2
Species: Rattus norvegicus
Database: Alliance of Genome Resources disease annotations
Description: A Leber congenital amaurosis that is characterized by night blindness, some transient improvement in vision, and eventual progressive visual loss and has material basis in mutation in the RPE65 gene on chromosome 1.
Identifier: DOID:0110016
Synonyms: amaurosis congenita of Leber II; EARLY-ONSET RETINAL DYSTROPHY; LCA2; Leber congenital amaurosis type 2; Leber congenital amaurosis type II
Parent terms: is a autosomal recessive disease; is a Leber congenital amaurosis
Evidence codes: IEA electronic annotation

Associated genes (1):
- Rpe65 (retinoid isomerohydrolase RPE65): implicated via orthology, IEA based on RPE65 (Hsa), Rpe65 (Mmu)
